Disease: autosomal recessive cutis laxa type IB
Species: Rattus norvegicus
Database: Rat Genome Database disease ontology annotations
Description: An autosomal recessive cutis laxa type I characterized by disturbed elastic fiber formation resulting in severe systemic connective tissue abnormalities that has material basis in homozygous or compound heterozygous mutation in the EFEMP2 gene on chromosome 11q13.
Identifier: DOID:0070133
Synonyms: ARCL1B; autosomal recessive cutis laxa type 1B
Parent terms: is a autosomal recessive cutis laxa type I
Evidence codes: ISO sequence orthology

Genes annotated directly (2):
- Efemp2 (EGF-like fibulin extracellular matrix protein 2): ISO from OMIM; ISO from ClinVar PMID:16199547
- Gbe1 (1,4-alpha-glucan branching enzyme 1): ISO from ClinVar PMID:25741868
